Organism: Homo sapiens
Source: Harmonizome dataset DISEASES Experimental Gene-Disease Association Evidence Scores
Set type: disease
Association: gene-disease associations by integrating evidence from experimental studies
Measurement: genetic association by data aggregation from genome-wide association and other genetic association studies

Genes (18):
MACROD2, TAF1C, TAS2R1, PARD3B, SGCD, RGMB, ADGRL2, JARID2, PPP2R5C, NTM, FHIT, RASGRP4, PACRG, SLTM, CTNNA3, MAP7, GRIK1, MARCKS

Gene list: autistic disorder
An autism spectrum disorder that is characterized by symptoms across all three symptom domains (communication, social, restricted repetitive interests and behaviors), delayed language development, and symptom onset prior to age 3 years. (Human Disease Ontology, DOID_12849)
